Zona pellucida glycoproteins (ZP)
Homo sapiens, HGNC gene groups

There are four major zona pellucida glycoproteins, termed ZP1-4. ZP1, ZP3 and ZP4 bind to capacitated spermatozoa and induce the acrosome reaction. Successful fertilization depends on the ability of sperm to penetrate the extracellular matrix that surrounds the egg. References: PMID:15760956.

Identifier: HGNC group 8
Parent terms: subgroup of Gamete adhesion and fusion factors

Members (4):
ZP1, ZP2, ZP3, ZP4
